# hsa-miR-4746-5p

Organism: Homo sapiens
Source: Enrichr library TargetScan microRNA 2017
Set type: predicted targets of a microRNA
Resource: http://www.targetscan.org/

Genes (541):
CHRNA4 FBXL18 TMOD2 RAB11FIP4 STIP1 TMCO1 SZT2 PRDM2 PMP22 SHISA7 MISP NRG2 PHF24 DENND5B ARHGAP24 TMEM201 IGF1R NUTM2D SPDYE3 SULT4A1 METTL9 CDK18 DNAL4 CCNL2 ALPG
SLC9A8 ADARB2 HOXC11 EBF4 ESR1 SH3PXD2B TRIM68 CHMP6 KCNK15 DCLK1 TMEM156 HPSE2 PLIN4 ZNF704 NSD2 NLRP4 BAG6 MXD4 BTBD7 JUP VPS13C TAX1BP3 SRF ZHX3 PALM
ZNF335 PRPF31 RBM19 SPNS2 PHETA2 TSPYL5 RBMXL2 CLEC16A ADAMTSL1 NKPD1 CDIPT ULK1 LHX2 ATG9A NCS1 IFNLR1 IL17RA DTNA EMID1 XKR4 DAAM2 CBX6 PDK3 CRX NPEPL1
POLR2D SPTBN2 CYP21A2 RGL1 COL26A1 BCL7A SUV39H1 ASB1 KSR2 IRF6 ERLIN2 GDAP2 LY9 ICMT TNFRSF21 TCF15 XYLT1 PRR18 SLC35E2B WDR1 NEU4 AP2M1 NF2 QPCT PDSS2
MNT SBNO2 CTIF GRB2 PI4KB NR2C2 ZC3H3 NSL1 DOK7 KLHL17 GBP5 PAX5 ZBTB46 EHMT1 KTI12 SCLY ARFRP1 CENPO TBC1D24 CACNA1E ZNF775 ADAD2 ARL1 TMCC2 TMEM132B
CALHM3 SHOX LMX1B GARS1 GPER1 FEV IFITM10 DESI1 TJP2 PIGA HRH4 RIPK4 ID1 SIRT5 MRGBP SIDT1 THEM4 SHPK KCNJ12 TCIM SCRN1 SLC17A4 ZFYVE9 WIPI2 IQSEC1
CERS6 PARM1 ADCYAP1R1 DCAF15 C20orf202 PCDH19 RNF207 DKKL1 USP2 LHFPL3 SLC22A23 TTYH3 PACSIN1 MSANTD1 RIMS4 B3GNT3 HRAS SEC14L1 CSNK1D STMN3 LMTK2 TP73 SLC37A3 MPPED1 RAI1
ALPK3 TULP1 RGMA CCDC134 CADM3 LAMA4 RNF44 RCC1L OSM DPP6 ZNF213 SESN2 CDHR1 WDFY2 CD2 TENT4A GLG1 TMEM164 RASSF3 HIC2 STK11 RAB35 OTULINL RNF166 WDR81
GLYR1 CDC42EP1 TREML2 ARHGAP6 TBC1D2B KIF1C WDR37 TXN2 GNAT1 PHB1 POGLUT1 MRPL4 PLEKHG4B TBX4 AP3D1 CEBPA UBQLN4 GALR2 ZNF469 NYAP1 TBL1XR1 TNS3 C16orf54 CRTC1 MDGA2
FUCA2 PAQR8 KIAA1217 ARHGAP39 SHISA6 BOK ACAN PDPK1 HDAC4 ELF4 SKA3 PALM2AKAP2 PPAN-P2RY11 MAP3K7 EIF3L APBA3 TLCD2 RRBP1 MAPKAPK5 MMP25 MYBPHL SLC8B1 RFLNA SPECC1L AGPAT4
TMEM184A PTGDR2 P2RY11 SLC66A2 ERC1 CDKN1C MARVELD1 INPP5A SPPL2B PLCXD1 MVK GAB4 GALNT16 SLC4A2 BMP8A NQO1 PRELID1 RBFOX2 MVD MAPKAP1 RAX2 EML3 PRRT1 IL17REL SLC38A12
KCNB1 MATK ZIC1 CASKIN1 R3HCC1L PDE11A SH2D3A GLTPD2 ADAMTS16 DAB2IP WDR48 TNFRSF9 CDH5 SLC66A1 ZC3H7B TRMT5 LEMD2 PPP2R2C PDE4A DVL1 ZDHHC8 PWWP2B RPS6KA2 MYT1L EHD1
DTWD2 ANKRD52 SLC25A44 GID8 CNR2 TSEN54 ATP1B3 MDFI CALN1 FLT1 SGPP1 SPDYE5 LAMTOR5 SPDYE1 CDK5R2 HOXB5 BEND4 OSR1 IER3 ANO7 AP5Z1 RHOD HS6ST1 MOCS1 ALCAM
GRSF1 NEK9 STK10 SYS1 GLUL WDR86 POLR2F CCDC137 GGA1 UNC5A GABBR2 PLPP2 TBC1D5 VWA1 SLC35E2A XRCC3 SNX18 TFDP2 MGRN1 LARP1 C19orf25 RELT TNFAIP1 VSTM2L PTGER3
IER5L AK2 SLC30A3 DBH CACNA2D3 PLEKHB2 SLC11A1 CLEC14A VDR MICAL2 ZNF407 CCDC85B LDLRAD2 EPHA2 BTK ADM CPAMD8 KREMEN1 ST3GAL2 SLC25A18 GLCE B4GALNT1 ZBED3 NACC2 PRKCB
SPDYE6 ZNF652 BSPRY NRIP2 ANKDD1A AQP1 STUM ARHGAP17 MNMIP1 SYT12 SLC25A1 FBXO31 TCF7L1 EFNB3 IKBKG RTEL1 ATOH8 N4BP1 PHLDA2 CLDN3 MADD LYPD3 SCRT2 ETV7 SP6
ZNF282 SNX6 RASL10B SLC13A5 PPP1R3D STEAP2 VSIG8 CCDC42 PACSIN2 CCDC33 MACO1 C20orf203 ARID3A C3orf70 PXMP2 PRRT2 ATXN2 DOHH SF3A3 SPSB1 AMER2 PPP1R1A PLPPR2 KBTBD11 UQCC3
PAX2 CSGALNACT1 GGT1 HNF1A LY6E FOXL2 ATP7B AKAP12 PLXNA1 PVR MICALL1 ARFGAP1 OTX1 ACVR1B BCLAF3 TCOF1 ZNF710 SRRM3 TRIM17 NISCH KIAA1755 HLA-DPB1 EXPH5 RUNDC3A WDR83
GNAO1 CDH4 KNDC1 RGS6 NANOS1 GPR68 NMNAT2 FSTL4 RNF222 C11orf96 DGKB THAP11 EVI5L PLEKHG5 CNN2 MAFF KCNK3 ZFTA PGCKA1 ARL8A YTHDF1 PIANP CGREF1 BRI3 RERE
ADIPOR2 ARMCX6 TLCD3A SFXN2 KBTBD12 OPA3 APBB2 MELTF PLD6 ANK1 RTL8B CALML3 HIPK2 CACNG4 EXTL3 AKT1S1 KIRREL3 NIBAN2 LMNTD2 OSBPL2 DCUN1D2 YPEL1 PHF2 CSK ACAP3
EDNRB ABLIM2 ACSS2 UNKL HAPLN4 MCTP2 FAIM2 MAMDC4 B3GALT6 PANX2 ANKRD33B GIGYF1 RPS6KL1 SEZ6L UBAC2 CHD6 PPP2R5D HIP1R OPRD1 SRSF8 TMEM127 BORCS8 ANKS6 CYTH2 KDM6B
TXNDC15 FOXK1 SPDYE2 CPNE6 SIRPA CASZ1 KLRG1 NGB LRFN1 MED10 RASGRF1 RBBP8NL BDH1 AGAP2 ASB10 WT1
